PMC3234240__F2
Homo sapiens, Harmonizome dataset PFOCR Pathway Figure Associations 2023

Radiation-Induced Signaling Results in Mitochondrial Impairment in Mouse Heart at 4 Weeks after Exposure to X-Rays (Pathway Figure Optical Character Recognition, )

Study: PMC3234240
Link: https://pfocr.wikipathways.org/figures/PMC3234240__F2.html
Set type: pathway

Genes (15):
PDK2, SNCA, CREB1, CISD1, MYH6, ACTG2, CKMT2, MT-CYB, APP, COXFA4, TNF, PDK3, COX7A1, IL5, NDUFB10
